# Bone Marrow-L1-Natural Killer

Organism: Homo sapiens
Source: Enrichr library Azimuth 2023
Set type: marker genes of a cell type
Resource: https://azimuth.hubmapconsortium.org/

Genes (9):
B3GNT7, CD160, IL18RAP, IL2RB, KLRC1, KLRF1, PRSS23, SH2D1B, XCL1
